Human immunodeficiency virus Attachment (HIV att)
Therapeutic Target Database, clinical trial target



Drugs by highest clinical status
Phase 2: GSK3810109
